Gene set: Status Epilepticus, Subclinical
Species: Homo sapiens
Database: Harmonizome dataset DisGeNET Gene-Disease Associations
Link: https://www.disgenet.org/browser/0/1/0/C0751522
Set type: disease
Association: gene-disease associations curated from genetic association studies
Measurement: genetic association by data aggregation from genome-wide association and other genetic association studies

Genes (69):
- JUN (Jun proto-oncogene, AP-1 transcription factor subunit)
- SSTR1 (somatostatin receptor 1)
- SLC9A6 (solute carrier family 9 member A6)
- CD40 (CD40 molecule)
- GRM1 (glutamate metabotropic receptor 1)
- ABCB1 (ATP binding cassette subfamily B member 1)
- CASP8 (caspase 8)
- NTRK2 (neurotrophic receptor tyrosine kinase 2)
- NOS2 (nitric oxide synthase 2)
- CCR7 (C-C motif chemokine receptor 7)
- FOS (Fos proto-oncogene, AP-1 transcription factor subunit)
- CCL3 (C-C motif chemokine ligand 3)
- CASP1 (caspase 1)
- CNR1 (cannabinoid receptor 1)
- KCNMA1 (potassium calcium-activated channel subfamily M alpha 1)
- GRIA2 (glutamate ionotropic receptor AMPA type subunit 2)
- ATP2A2 (ATPase sarcoplasmic/endoplasmic reticulum Ca2+ transporting 2)
- NOS1 (nitric oxide synthase 1)
- ABCC2 (ATP binding cassette subfamily C member 2)
- HSPB1 (heat shock protein family B (small) member 1)
- EPO (erythropoietin)
- SSTR5 (somatostatin receptor 5)
- TNF (tumor necrosis factor)
- CDH2 (cadherin 2)
- BECN1 (beclin 1)
- SSTR3 (somatostatin receptor 3)
- CRH (corticotropin releasing hormone)
- SLC12A5 (solute carrier family 12 member 5)
- EIF2S1 (eukaryotic translation initiation factor 2 subunit alpha)
- SNTA1 (syntrophin alpha 1)
- CCR9 (C-C motif chemokine receptor 9)
- VEGFA (vascular endothelial growth factor A)
- PDXK (pyridoxal kinase)
- SLC8A1 (solute carrier family 8 member A1)
- CCR10 (C-C motif chemokine receptor 10)
- BDNF (brain derived neurotrophic factor)
- PTK2B (protein tyrosine kinase 2 beta)
- SRC (SRC proto-oncogene, non-receptor tyrosine kinase)
- SCN8A (sodium voltage-gated channel alpha subunit 8)
- SSTR4 (somatostatin receptor 4)
- NTRK3 (neurotrophic receptor tyrosine kinase 3)
- AQP4 (aquaporin 4)
- KCNK5 (potassium two pore domain channel subfamily K member 5)
- PTGS2 (prostaglandin-endoperoxide synthase 2)
- ANK3 (ankyrin 3)
- IL1RN (interleukin 1 receptor antagonist)
- CCR8 (C-C motif chemokine receptor 8)
- JUNB (JunB proto-oncogene, AP-1 transcription factor subunit)
- HMOX1 (heme oxygenase 1)
- NGF (nerve growth factor)
- CCR2 (C-C motif chemokine receptor 2)
- DMD (dystrophin)
- CCL2 (C-C motif chemokine ligand 2)
- EIF2AK2 (eukaryotic translation initiation factor 2 alpha kinase 2)
- PNPO (pyridoxamine 5'-phosphate oxidase)
- GDNF (glial cell derived neurotrophic factor)
- JUND (JunD proto-oncogene, AP-1 transcription factor subunit)
- CAT (catalase)
- SLC8A3 (solute carrier family 8 member A3)
- CASP3 (caspase 3)
- GAP43 (growth associated protein 43)
- EIF2AK3 (eukaryotic translation initiation factor 2 alpha kinase 3)
- GRM5 (glutamate metabotropic receptor 5)
- LAMP2 (lysosome associated membrane protein 2)
- NTF3 (neurotrophin 3)
- SSTR2 (somatostatin receptor 2)
- RET (ret proto-oncogene)
- MEF2C (myocyte enhancer factor 2C)
- CCR3 (C-C motif chemokine receptor 3)
